Relations of Homo sapiens RAB40AL in curated interaction databases, through Pathway Commons

RAB40AL interacts with CDC73 (BioGRID) [PMID 27462432]; COPS7A (IntAct/BioGRID) [PMID 28514442, 33961781]; CUL5 (IntAct/BioGRID) [PMID 26186194, 28514442, 33961781]; ELOC (IntAct/BioGRID) [PMID 26186194, 28514442]; ELSPBP1 (BioGRID) [PMID 33961781]; ISCA1 (IntAct/BioGRID) [PMID 26186194, 28514442, 33961781]; LRRC15 (IntAct/BioGRID) [PMID 26186194, 28514442, 33961781]; PRKN (BioGRID) [PMID 35256949]; PSME3 (IntAct/BioGRID) [PMID 26186194, 28514442, 33961781]; PSME3IP1 (IntAct/BioGRID) [PMID 26186194, 28514442, 33961781]; RAB40A (IntAct/BioGRID) [PMID 26186194, 28514442, 33961781]; RAB40B (IntAct/BioGRID) [PMID 26186194, 28514442, 33961781]; RAB40C (BioGRID) [PMID 33961781]; SPTB (IntAct/BioGRID) [PMID 26186194, 28514442, 33961781]; VSIG8 (IntAct/BioGRID) [PMID 26186194, 28514442, 33961781].